# Pouchitis

Organism: Homo sapiens
Source: Enrichr library DisGeNET
Set type: genes associated with a disease
Resource: https://www.disgenet.org

Genes (19):
- ABCB1 (ATP binding cassette subfamily B member 1)
- CD14 (CD14 molecule)
- CD40 (CD40 molecule)
- CRP (C-reactive protein)
- CXCL8 (C-X-C motif chemokine ligand 8)
- DEFB1 (defensin beta 1)
- HMOX1 (heme oxygenase 1)
- IL10 (interleukin 10)
- IL1RN (interleukin 1 receptor antagonist)
- IRAK3 (interleukin 1 receptor associated kinase 3)
- LTB (lymphotoxin beta)
- NOD2 (nucleotide binding oligomerization domain containing 2)
- NOS2 (nitric oxide synthase 2)
- PTGER4 (prostaglandin E receptor 4)
- PTGS2 (prostaglandin-endoperoxide synthase 2)
- TLR4 (toll like receptor 4)
- TLR9 (toll like receptor 9)
- TNF (tumor necrosis factor)
- TNFSF15 (TNF superfamily member 15)
